Organism: Homo sapiens
Source: Enrichr library GO Biological Process 2026
Set type: genes annotated to a Gene Ontology biological process
Resource: http://www.geneontology.org/

Genes (50):
- HLA-B (major histocompatibility complex, class I, B)
- STX7 (syntaxin 7)
- HLA-DRB3 (major histocompatibility complex, class II, DR beta 3)
- HLA-DRB1 (major histocompatibility complex, class II, DR beta 1)
- IL12RB1 (interleukin 12 receptor subunit beta 1)
- IL23R (interleukin 23 receptor)
- CD1B (CD1b molecule)
- CD55 (CD55 molecule (Cromer blood group))
- FZD5 (frizzled class receptor 5)
- ULBP1 (UL16 binding protein 1)
- IL1B (interleukin 1 beta)
- IL12B (interleukin 12B)
- TRAF6 (TNF receptor associated factor 6)
- ZP3 (zona pellucida glycoprotein 3)
- RAET1E (retinoic acid early transcript 1E)
- MAP3K7 (mitogen-activated protein kinase kinase kinase 7)
- KLHL22 (kelch like family member 22)
- CD7 (CD7 molecule)
- NMU (neuromedin U)
- CD1E (CD1e molecule)
- SECTM1 (secreted and transmembrane 1)
- TNFSF4 (TNF superfamily member 4)
- HLA-E (major histocompatibility complex, class I, E)
- FADD (Fas associated via death domain)
- ULBP2 (UL16 binding protein 2)
- RAET1G (retinoic acid early transcript 1G)
- CD1C (CD1c molecule)
- CD1D (CD1d molecule)
- MALT1 (MALT1 paracaspase)
- ULBP3 (UL16 binding protein 3)
- HLA-DRA (major histocompatibility complex, class II, DR alpha)
- FBXO38 (F-box protein 38)
- ZBTB1 (zinc finger and BTB domain containing 1)
- HFE (homeostatic iron regulator)
- HLA-C (major histocompatibility complex, class I, C)
- PRKAA1 (protein kinase AMP-activated catalytic subunit alpha 1)
- HLA-A (major histocompatibility complex, class I, A)
- AZGP1 (alpha-2-glycoprotein 1, zinc-binding)
- YWHAG (tyrosine 3-monooxygenase/tryptophan 5-monooxygenase activation protein gamma)
- IL23A (interleukin 23 subunit alpha)
- RAET1L (retinoic acid early transcript 1L)
- TRAF2 (TNF receptor associated factor 2)
- IL12A (interleukin 12A)
- HLA-G (major histocompatibility complex, class I, G)
- CYRIB (CYFIP related Rac1 interactor B)
- XCL1 (X-C motif chemokine ligand 1)
- B2M (beta-2-microglobulin)
- CD1A (CD1a molecule)
- HSPD1 (heat shock protein family D (Hsp60) member 1)
- HLA-F (major histocompatibility complex, class I, F)

Set: Positive Regulation of T Cell Mediated Immunity (GO:0002711)
